# platelet-type bleeding disorder 16

Organism: Caenorhabditis elegans
Source: Alliance of Genome Resources disease annotations
Evidence codes: IEA electronic annotation

A blood platelet disease characterized by autosomal dominant inheritance with macrothrombocytopenia, platelet anisocytosis, prolonged bleeding time but only mildly increased bleeding tendency that has material basis in heterozygous mutation in the ITGA2B gene on chromosome 17q21.31 or the ITGB3 gene on chromosome 17q21.32.

Associated genes (2):
- pat-2 (Integrin alpha pat-2): marker via orthology, IEA based on ITGA2B (Hsa) | implicated via orthology, IEA based on ITGA2B (Hsa), Itga2b (Mmu)
- pat-3 (Integrin beta pat-3): implicated via orthology, IEA based on ITGB3 (Hsa), Itgb3 (Mmu) | marker via orthology, IEA based on ITGB3 (Hsa)

Identifier: DOID:0060691
Synonyms: autosomal dominant Glanzmann thrombasthenia; autosomal dominant thrombasthenia of Glanzmann and Naegeli; BDPLT16; Glanzmann thrombasthenia-like with macrothromocytopenia 1
Parent terms: is a autosomal dominant disease; is a blood platelet disease
